# negative regulation of cardiac muscle cell apoptotic process

Organism: Gallus gallus
Source: Gene Ontology annotations
Aspect: biological process
Evidence codes: IEA electronic annotation

Any process that decreases the rate or extent of cardiac cell apoptotic process, a form of programmed cell death induced by external or internal signals that trigger the activity of proteolytic caspases whose actions dismantle a cardiac muscle cell and result in its death.

Genes annotated directly: involved in, IEA (4):
A0A8V0YDX3, GATA4, HAND2, NKX2-5

Identifier: GO:0010667
Synonyms: down regulation of cardiac muscle cell apoptosis; down-regulation of cardiac muscle cell apoptosis; downregulation of cardiac muscle cell apoptosis
Parent terms: is a negative regulation of striated muscle cell apoptotic process; is a regulation of cardiac muscle cell apoptotic process
Regulates: negatively regulates cardiac muscle cell apoptotic process
